Organism: Rattus norvegicus
Source: miEAA, GO Annotations indirect mature

microRNAs (1):
- rno-miR-132-3p

microRNA set: siRNA binding (GO:0035197)
